# MEF2D (myocyte enhancer factor 2D)

Organism: Homo sapiens
Source: ChEA3 tissue library, urinary
Content: genes co-expressed with the factor in samples of this tissue

Co-expressed genes (300):
RIN3, CRTC2, KDM6B, FMNL1, PTPN23, NFIX, RAPGEF1, RARA, SYVN1, FOXJ2, ARHGEF1, TAMALIN, NCOR2, RELA, ARHGAP45, PIP5K1C, LATS2, NFIC, PER1, PCIF1, PHF1, ZMIZ1, ATN1, TRIM3, NR4A3,
CBFA2T3, SIPA1, ARHGEF2, RNF44, LMNA, ZFP36, ACTN4, ZFAND3, FAM167A, STAT5A, MAPKAPK2, HECTD3, TOB2, PLK3, SP2, HSPA8P1, SBNO2, CCDC9, LRCH4, ST3GAL3, SIK3, FERMT3, KLF4, ZFP36L1, MYO18A,
MBD6, PITPNM2, TXNDC11, RAB11B, UBALD2, EHD1, ARID5A, BCL3, RANBP10, C11orf21, PHC2, CSRNP1, NFKB2, STK40, DENND4B, SMAD7, SLC4A3, HDAC5, GNAI2, MINK1, IER5L, ERF, TESK1, CTD-2410N18.5, COL6A1,
RP11-330H6.5, DUSP1, MICAL1, GAB2, ZNF384, CMIP, ATG2A, SAP25, USP20, ATP2A3, CAMTA2, RASA3, TLN1, RP11-697E2.7, NR4A2, MIDN, ARHGAP4, TNFRSF1B, THRA, ABTB1, FES, RNF19B, MAST2, IQSEC1, RXRB,
REXO1, MED15, BRPF3, FOSB, EML3, RPSAP53, NR1D1, ZFP36L2, KCNIP3, BAIAP2L2, MYO1G, TRIM8, SOCS3, ZMIZ2, JUNB, NR1H2, RIPOR1, MED25, CCN1, SMAP2, SPI1, NR4A1, HEMGN, NXF1, JUND,
ZSWIM8, UBAP1, NKX6-3, RNF31, SLC25A25, MAP2K3, MAFK, ZFYVE1, LDB1, CIC, WDTC1, ZNF653, DVL3, TNS2, CITED2, CEBPB, BCAR1, NRROS, CUX1, FOSL1, ADGRE5, SUSD6, ZNF513, SLC9A8, AXL,
TLE1P1, TNS1, CD83, SPTA1, RP11-863K10.4, PLD4, MCL1, SIAH2, CYTH3, HNRNPUL2-BSCL2, ATOSB, NDST2, R3HDM4, CORO1A, COL6A2, RFX1, RHOB, GPR132, PHF21A, WWP2, STXBP1, CLEC16A, RAB7A, TIMP2, PAX5,
PPP2R5B, PEA15, NFKBID, LRRC8A, MARCHF4, C2CD2L, S1PR1, XAB2, RERE, FURIN, AP2A1, GIT1, CD300E, TTC7A, GPR3, RUSC2, AFAP1, ENSAP2, PEX14, FHIP1B, FAM193A, ZAP70, MAP3K14, SPATA2, MAP3K3,
PIM1, JUN, TFE3, ZBTB4, STX5, EGR1, ARL8A, PLEKHA3P1, CALCOCO1, CARD19, PDE4A, POU2F2, SHB, C11orf68, SYDE1, PLEKHO2, ELL, PPP1R18, IQSEC2, MAP1LC3A, INSYN2B, MYO9B, PACS1, USP7, PIK3R5,
CCDC61, CLCF1, RGCC, JADE2, FBLN2, RPL39P5, RP11-1378G18.1, WASF2, SRF, KLF10, TYK2, ARHGAP9, FBRS, RASSF1, WHRN, FGR, HPCAL1, ITPKB, HIPK1, PHF2, TSC22D2, NPR2, PNMA5, PRKXP1, EVI5L,
FCHSD2, NXF2B, AHDC1, GRK2, GSTT2B, BRD4, CTD-2313D3.1, EPAS1, RASGRP2, PRKACA, AC016708.2, HDC, TGFB1, KLF16, COTL1, UNC93B2, PBXIP1, SORBS3, AMOTL2, NTRK1, RP1-179P9.3, HYI, PARVG, PEAR1, SLC25A28,
MAP3K6, ZHX2, NCOA6, ITPRIP, CACTIN, IDH3G, EIF3FP3, PPARD, WBP1L, FBXL7, CEBPD, HDAC4, SERTAD2, CREBBP, KRT8P18, PPP1R15A, RASAL3, ARHGEF17, WAS, TOM1, PRPF40B, PTP4A3, MAP3K11, NPEPL1, TNFAIP3
